Organism: Mus musculus
Source: Alliance of Genome Resources disease annotations
Evidence codes: IEA electronic annotation

Associated genes (3):
- Sptlc1 (serine palmitoyltransferase, long chain base subunit 1): implicated via orthology, IEA based on Spt-I (Dme)
- Sptlc2 (serine palmitoyltransferase, long chain base subunit 2): implicated via orthology, IEA based on lace (Dme)
- Sptlc3 (serine palmitoyltransferase, long chain base subunit 3): implicated via orthology, IEA based on lace (Dme)

Further genes annotated to more specific terms (3):
- Atl1 (atlastin GTPase 1)
- Atl3 (atlastin GTPase 3)
- Dnmt1 (DNA methyltransferase 1)

Disease: hereditary sensory and autonomic neuropathy type 1
A hereditary sensory and autonomic neuropathy characterized by slowly progressing, prominent, predominantly distal sensory loss and autonomic disturbances with juvenile or adult onset and autosomal dominant inheritance.
Identifier: DOID:0070162
Synonyms: hereditary sensory and autonomic neuropathy type I; hereditary sensory neuropathy type 1; hereditary sensory neuropathy type I; HSAN1; HSN1
Parent terms: is a hereditary sensory and autonomic neuropathy; is a autosomal dominant disease
Child terms with annotated genes: hereditary sensory and autonomic neuropathy type 1A (1); hereditary sensory neuropathy type 1F (1); hereditary sensory neuropathy type 1D (1); hereditary sensory and autonomic neuropathy type 1C (1); hereditary sensory neuropathy type 1E (1)
